microRNA set: Esr1
Species: Mus musculus
Database: miEAA, TransmiR Transcription factors precursor

microRNAs (539):
mmu-let-7a-2, mmu-let-7b, mmu-let-7c-2, mmu-let-7e, mmu-let-7g, mmu-let-7i, mmu-mir-100, mmu-mir-101a, mmu-mir-101b, mmu-mir-101c, mmu-mir-103-1, mmu-mir-103-2, mmu-mir-106b, mmu-mir-107, mmu-mir-1191b, mmu-mir-1192, mmu-mir-12180, mmu-mir-12181, mmu-mir-12184, mmu-mir-12185, mmu-mir-12186, mmu-mir-12187, mmu-mir-12188, mmu-mir-12191, mmu-mir-12192,
mmu-mir-12193, mmu-mir-12196, mmu-mir-12197, mmu-mir-12198, mmu-mir-122, mmu-mir-12201, mmu-mir-12202, mmu-mir-1247, mmu-mir-1249, mmu-mir-125a, mmu-mir-125b-1, mmu-mir-1271, mmu-mir-128-1, mmu-mir-1291, mmu-mir-1306, mmu-mir-130a, mmu-mir-130c, mmu-mir-133a-2, mmu-mir-139, mmu-mir-140, mmu-mir-143, mmu-mir-145a, mmu-mir-146b, mmu-mir-148a, mmu-mir-148b,
mmu-mir-149, mmu-mir-152, mmu-mir-15b, mmu-mir-16-2, mmu-mir-1668, mmu-mir-17, mmu-mir-181c, mmu-mir-181d, mmu-mir-1839, mmu-mir-185, mmu-mir-186, mmu-mir-1892, mmu-mir-1893, mmu-mir-1894, mmu-mir-1895, mmu-mir-1898, mmu-mir-18a, mmu-mir-1902, mmu-mir-1903, mmu-mir-191, mmu-mir-192, mmu-mir-1927, mmu-mir-1929, mmu-mir-1930, mmu-mir-1931,
mmu-mir-1932, mmu-mir-1933, mmu-mir-1934, mmu-mir-1938, mmu-mir-193a, mmu-mir-193b, mmu-mir-194-2, mmu-mir-1942, mmu-mir-1943, mmu-mir-1945, mmu-mir-1946b, mmu-mir-1947, mmu-mir-1948, mmu-mir-1949, mmu-mir-1954, mmu-mir-1956, mmu-mir-1958, mmu-mir-1960, mmu-mir-1962, mmu-mir-1967, mmu-mir-1968, mmu-mir-196b, mmu-mir-1970b, mmu-mir-1970c, mmu-mir-1981,
mmu-mir-1982, mmu-mir-199a-1, mmu-mir-199a-2, mmu-mir-199b, mmu-mir-19a, mmu-mir-19b-1, mmu-mir-1a-1, mmu-mir-1b, mmu-mir-203, mmu-mir-203b, mmu-mir-207, mmu-mir-208b, mmu-mir-20a, mmu-mir-210, mmu-mir-2139, mmu-mir-214, mmu-mir-216c, mmu-mir-217, mmu-mir-218-2, mmu-mir-21a, mmu-mir-22, mmu-mir-23a, mmu-mir-23b, mmu-mir-24-1, mmu-mir-24-2,
mmu-mir-25, mmu-mir-26a-2, mmu-mir-26b, mmu-mir-27a, mmu-mir-27b, mmu-mir-28a, mmu-mir-29a, mmu-mir-29b-1, mmu-mir-29b-2, mmu-mir-29c, mmu-mir-301a, mmu-mir-3058, mmu-mir-3060, mmu-mir-3061, mmu-mir-3062, mmu-mir-3064, mmu-mir-3065, mmu-mir-3066, mmu-mir-3068, mmu-mir-3069, mmu-mir-3071, mmu-mir-3073a, mmu-mir-3073b, mmu-mir-3075, mmu-mir-3076,
mmu-mir-3077, mmu-mir-3080, mmu-mir-3082, mmu-mir-3083b, mmu-mir-3084-1, mmu-mir-3084-2, mmu-mir-3086, mmu-mir-3089, mmu-mir-3091, mmu-mir-3092, mmu-mir-3094, mmu-mir-3095, mmu-mir-3098, mmu-mir-3099, mmu-mir-30c-1, mmu-mir-30d, mmu-mir-30e, mmu-mir-3100, mmu-mir-3101, mmu-mir-3102, mmu-mir-3104, mmu-mir-3105, mmu-mir-3108, mmu-mir-3109, mmu-mir-3154,
mmu-mir-32, mmu-mir-320, mmu-mir-324, mmu-mir-326, mmu-mir-33, mmu-mir-330, mmu-mir-331, mmu-mir-338, mmu-mir-339, mmu-mir-340, mmu-mir-342, mmu-mir-343, mmu-mir-345, mmu-mir-3473a, mmu-mir-3473c, mmu-mir-3473d, mmu-mir-3473e, mmu-mir-3473g, mmu-mir-3474, mmu-mir-34a, mmu-mir-3535, mmu-mir-3569, mmu-mir-3572, mmu-mir-3618, mmu-mir-365-2,
mmu-mir-375, mmu-mir-3965, mmu-mir-3966, mmu-mir-3967, mmu-mir-3968, mmu-mir-3971, mmu-mir-423, mmu-mir-425, mmu-mir-455, mmu-mir-484, mmu-mir-486a, mmu-mir-486b, mmu-mir-491, mmu-mir-497b, mmu-mir-505, mmu-mir-5098, mmu-mir-5100, mmu-mir-5101, mmu-mir-5103, mmu-mir-5104, mmu-mir-5104b, mmu-mir-5107, mmu-mir-5110, mmu-mir-5113, mmu-mir-5114,
mmu-mir-5116, mmu-mir-5121, mmu-mir-5122, mmu-mir-5123, mmu-mir-5124a, mmu-mir-5125, mmu-mir-5129, mmu-mir-5130, mmu-mir-5131, mmu-mir-5133, mmu-mir-5134, mmu-mir-5135, mmu-mir-5136, mmu-mir-546, mmu-mir-5615-1, mmu-mir-5615-2, mmu-mir-5616, mmu-mir-5618, mmu-mir-5619, mmu-mir-5620, mmu-mir-5621, mmu-mir-5623, mmu-mir-5624, mmu-mir-5627, mmu-mir-5709,
mmu-mir-5710, mmu-mir-574, mmu-mir-615, mmu-mir-6236, mmu-mir-6241, mmu-mir-6344, mmu-mir-6345, mmu-mir-6346, mmu-mir-6349, mmu-mir-6353, mmu-mir-6359, mmu-mir-6367, mmu-mir-6369, mmu-mir-6371, mmu-mir-6374, mmu-mir-6376, mmu-mir-6387, mmu-mir-6392, mmu-mir-6397, mmu-mir-6399, mmu-mir-6400, mmu-mir-6403, mmu-mir-6404, mmu-mir-6406, mmu-mir-6407,
mmu-mir-6408, mmu-mir-6409, mmu-mir-6410, mmu-mir-6415, mmu-mir-6418, mmu-mir-6516, mmu-mir-652, mmu-mir-6538, mmu-mir-6541, mmu-mir-664, mmu-mir-670, mmu-mir-6715, mmu-mir-676, mmu-mir-6769b, mmu-mir-677, mmu-mir-678, mmu-mir-686, mmu-mir-688, mmu-mir-6896, mmu-mir-6898, mmu-mir-6899, mmu-mir-6900, mmu-mir-6901, mmu-mir-6902, mmu-mir-6904,
mmu-mir-6905, mmu-mir-6906, mmu-mir-6907, mmu-mir-6908, mmu-mir-6909, mmu-mir-691, mmu-mir-6910, mmu-mir-6911, mmu-mir-6912, mmu-mir-6913, mmu-mir-6914, mmu-mir-6915, mmu-mir-6916, mmu-mir-6917, mmu-mir-6918, mmu-mir-6919, mmu-mir-6920, mmu-mir-6921, mmu-mir-6922, mmu-mir-6924, mmu-mir-6925, mmu-mir-6926, mmu-mir-6928, mmu-mir-6929, mmu-mir-6930,
mmu-mir-6931, mmu-mir-6934, mmu-mir-6935, mmu-mir-6936, mmu-mir-6937, mmu-mir-6939, mmu-mir-6940, mmu-mir-6943, mmu-mir-6945, mmu-mir-6946, mmu-mir-6947, mmu-mir-6948, mmu-mir-695, mmu-mir-6950, mmu-mir-6951, mmu-mir-6952, mmu-mir-6954, mmu-mir-6955, mmu-mir-6956, mmu-mir-6958, mmu-mir-6959, mmu-mir-6960, mmu-mir-6962, mmu-mir-6963, mmu-mir-6964,
mmu-mir-6965, mmu-mir-6966, mmu-mir-6967-1, mmu-mir-6967-2, mmu-mir-6968, mmu-mir-697, mmu-mir-6970, mmu-mir-6971, mmu-mir-6972, mmu-mir-6973b, mmu-mir-6975, mmu-mir-6977, mmu-mir-6978, mmu-mir-6979, mmu-mir-698, mmu-mir-6981, mmu-mir-6982, mmu-mir-6984, mmu-mir-6986, mmu-mir-6987, mmu-mir-6988, mmu-mir-6990, mmu-mir-6991, mmu-mir-6992, mmu-mir-6993,
mmu-mir-6994, mmu-mir-6995, mmu-mir-6996, mmu-mir-6997, mmu-mir-6998, mmu-mir-6999, mmu-mir-700, mmu-mir-7000, mmu-mir-7001, mmu-mir-7002, mmu-mir-7004, mmu-mir-7005, mmu-mir-7006, mmu-mir-7008, mmu-mir-7009, mmu-mir-7011, mmu-mir-7012, mmu-mir-7013, mmu-mir-7015, mmu-mir-7016, mmu-mir-7017, mmu-mir-7018, mmu-mir-7019, mmu-mir-702, mmu-mir-7020,
mmu-mir-7021, mmu-mir-7022, mmu-mir-7023, mmu-mir-7024, mmu-mir-7025, mmu-mir-7026, mmu-mir-7027, mmu-mir-7028, mmu-mir-7031, mmu-mir-7033, mmu-mir-7034, mmu-mir-7036a, mmu-mir-7036b, mmu-mir-7037, mmu-mir-7038, mmu-mir-7039, mmu-mir-704, mmu-mir-7040, mmu-mir-7041, mmu-mir-7042, mmu-mir-7043, mmu-mir-7044, mmu-mir-7046, mmu-mir-7048, mmu-mir-7049,
mmu-mir-7050, mmu-mir-7051, mmu-mir-7052, mmu-mir-7053, mmu-mir-7054, mmu-mir-7055, mmu-mir-7057, mmu-mir-7059, mmu-mir-706, mmu-mir-7061, mmu-mir-7065, mmu-mir-7066, mmu-mir-7067, mmu-mir-7068, mmu-mir-7069, mmu-mir-707, mmu-mir-7071, mmu-mir-7073, mmu-mir-7074, mmu-mir-7075, mmu-mir-7076, mmu-mir-7077, mmu-mir-7078, mmu-mir-7079, mmu-mir-7081,
mmu-mir-7082, mmu-mir-7083, mmu-mir-7085, mmu-mir-7087, mmu-mir-7088, mmu-mir-7089, mmu-mir-709, mmu-mir-7090, mmu-mir-711, mmu-mir-7115, mmu-mir-7116, mmu-mir-7118, mmu-mir-719, mmu-mir-721, mmu-mir-7212, mmu-mir-7213, mmu-mir-7219, mmu-mir-7220, mmu-mir-7225, mmu-mir-7229, mmu-mir-7235, mmu-mir-7237, mmu-mir-7240, mmu-mir-744, mmu-mir-7578,
mmu-mir-760, mmu-mir-761, mmu-mir-762, mmu-mir-763, mmu-mir-7646, mmu-mir-7647, mmu-mir-7648, mmu-mir-7650, mmu-mir-7651, mmu-mir-7652, mmu-mir-7653, mmu-mir-7655, mmu-mir-7659, mmu-mir-7660, mmu-mir-7661, mmu-mir-7662, mmu-mir-7663, mmu-mir-7664, mmu-mir-7665, mmu-mir-7666, mmu-mir-7669, mmu-mir-7670, mmu-mir-7671, mmu-mir-7672, mmu-mir-7674,
mmu-mir-7675, mmu-mir-7676-2, mmu-mir-7677, mmu-mir-7678, mmu-mir-7682, mmu-mir-7684, mmu-mir-7685, mmu-mir-7687, mmu-mir-7688, mmu-mir-7a-1, mmu-mir-802, mmu-mir-8092, mmu-mir-8093, mmu-mir-8094, mmu-mir-8095, mmu-mir-8097, mmu-mir-8098, mmu-mir-8099-1, mmu-mir-8100, mmu-mir-8101, mmu-mir-8102, mmu-mir-8105, mmu-mir-8106, mmu-mir-8107, mmu-mir-8108,
mmu-mir-8112, mmu-mir-8114, mmu-mir-8115, mmu-mir-8120, mmu-mir-872, mmu-mir-877, mmu-mir-9-2, mmu-mir-9-3, mmu-mir-92a-1, mmu-mir-92b, mmu-mir-93, mmu-mir-9718, mmu-mir-9769, mmu-mir-99b
